# PMC3104012__F1

Organism: Homo sapiens
Source: Harmonizome dataset PFOCR Pathway Figure Associations 2023
Set type: pathway

Summary of the common pathways underlying neurodegenerative diseases and cancer that are mediated by miRNAs (Pathway Figure Optical Character Recognition, )

Genes (16):
APP ATM BACE1 BCL2L2 BRMS1 CASP3 CDK6 DNMT3A DNMT3B FSCN1 MCL1 MET MYC NAV3 PITX3 PTEN

Study: PMC3104012
Link: https://pfocr.wikipathways.org/figures/PMC3104012__F1.html
